Organism: Homo sapiens
Source: Probes & Drugs

Targets (15):
- GRIN3A (glutamate ionotropic receptor NMDA type subunit 3A): biochemical pActivity 7.92
- POLB (DNA polymerase beta): biochemical pActivity 4.55
- GRIN2B (glutamate ionotropic receptor NMDA type subunit 2B): biochemical pActivity 7.92
- BLM (BLM RecQ like helicase): biochemical pActivity 4.4
- CYP2C9 (cytochrome P450 family 2 subfamily C member 9): biochemical pActivity 4.9
- GRIN3B (glutamate ionotropic receptor NMDA type subunit 3B): biochemical pActivity 7.92
- CHRM1 (cholinergic receptor muscarinic 1): biochemical pActivity 7.9
- GRIN2C (glutamate ionotropic receptor NMDA type subunit 2C): biochemical pActivity 7.92
- GRIN2D (glutamate ionotropic receptor NMDA type subunit 2D): biochemical pActivity 7.92
- GRIN2A (glutamate ionotropic receptor NMDA type subunit 2A): biochemical pActivity 7.92
- TSHR (thyroid stimulating hormone receptor): biochemical pActivity 4.4
- CYP1A2 (cytochrome P450 family 1 subfamily A member 2): biochemical pActivity 5.0
- GRIN1 (glutamate ionotropic receptor NMDA type subunit 1): biochemical pActivity 7.92
- IMPA1 (inositol monophosphatase 1): biochemical pActivity 8.6
- CYP3A4 (cytochrome P450 family 3 subfamily A member 4): biochemical pActivity 5.0

Compound: L-701,324
